Organism: Homo sapiens
Source: GenCC gene-disease validity submissions

Genes (1):
- DNAJB6 (DnaJ heat shock protein family (Hsp40) member B6): strong (autosomal dominant, Labcorp Genetics (formerly Invitae)) PMID:22366786 PMID:27747217; supportive (autosomal dominant, Orphanet) PMID:22334415 PMID:22366786; strong (autosomal dominant, PanelApp Australia) PMID:24170373 PMID:26338452

Disease: autosomal dominant limb-girdle muscular dystrophy type 1D (DNAJB6)
Identifier: MONDO:0021018
